Protein thiol group (PTG)
Therapeutic Target Database, discontinued target



Drugs by highest clinical status
Discontinued in Phase 1: Orazipone (modulator)
